# sulfiredoxin activity

Organism: Macaca mulatta
Source: Gene Ontology annotations
Aspect: molecular function
Evidence codes: IBA biological aspect of ancestor; IEA electronic annotation

Catalysis of the reaction: peroxiredoxin-(S-hydroxy-S-oxocysteine) + ATP + 2 R-SH = peroxiredoxin-(S-hydroxycysteine) + ADP + phosphate + R-S-S-R.

Genes annotated directly (2):
- SESN2 (sestrin 2): enables, IEA
- SRXN1 (sulfiredoxin 1): enables, IEA; IBA

Identifier: GO:0032542
Synonyms: peroxiredoxin-(S-hydroxy-S-oxocysteine) reductase activity; sulphiredoxin activity
Parent terms: is a antioxidant activity; is a oxidoreductase activity, acting on a sulfur group of donors
